Ahctf1 (AT hook containing transcription factor 1)
Mus musculus, RegNetwork

Targets (63):
Aurkb, B9d2, Birc5, Bub1b, Bub3, Cdc20, Cenpa, Cenpc1, Cenph, Cenpi, Cenpk, Cenpl, Cenpm, Cenpn, Cenpo, Cenpp, Cenps, Cenpt, Cenpu, Clasp1, Clasp2, Clip1, Foxp3, Itgb3bp, Kif18a,
Kif2a, Kif2b, Kif2c, Knl1, Kntc1, Mad1l1, Mapre1, Mis12, Nanog, Ndc80, Nde1, Ndel1, Nudc, Nup107, Nup133, Nup160, Nup37, Nup43, Nup85, Nxf1, Pafah1b1, Plk1, Pmf1, Pom121, Ranbp2,
Rangap1, Rcc2, Sec13, Seh1l, Sgo1, Sgo2a, Ska1, Spc24, Spc25, Spdl1, Taok1, Zw10, Zwilch
